Organism: Danio rerio
Source: Alliance of Genome Resources disease annotations
Evidence codes: IEA electronic annotation

Associated genes (1):
- tmem126a (transmembrane protein 126A): implicated via orthology, IEA based on TMEM126A (Hsa)

Disease: optic atrophy 7
An optic atrophy characterized by juvenile onset, severe bilateral deficiency in visual acuity, optic disc pallor, and central scotoma that has material basis in homozygous or compound heterozygous mutation in the TMEM126A gene on chromosome 11q14.1.
Identifier: DOID:0111437
Synonyms: AUTOSOMAL RECESSIVE OPTIC ATROPHY, OPA7 TYPE; OPA7; optic atrophy 7 with or without auditory neuropathy; TMEM126A-RELATED DISORDERS
Parent terms: is a autosomal recessive disease; is a Hereditary Optic Atrophies
